Organism: Homo sapiens
Source: DisGeNET, all sources
Class: Mental or Behavioral Dysfunction

Score 0.3 or more (22):
DAO, DDC, GPRC5D, ACE, ITGA9, KCNQ2, PLA2G2A, PLA2G4A, VAMP2, FZD4, MAGI1, VAMP3, MAGI2, HMGXB4, TOM1, MLC1, CUX2, IMPACT, CDH17, PTPA, PRKCZ, PHETA1

Score 0.1 to 0.3 (26):
COMT, SLC25A4, ARVCF, ATP2A2, CHRNA7, CLCN4, DNMT3A, FLI1, GP1BB, MECP2, POLG, RPS6KA3, RREB1, SMPD1, TBX1, TH, HIRA, UFD1, USP8, SEC24C, POLG2, RRM2B, TWNK, CDH23, FA2H,
JMJD1C

Score below 0.1, mostly text-mined (137):
DRD3, SLC6A4, BDNF, DRD2, MAOA, HTR2A, DRD4, ERDA1, DRD1, F9, IMPA2, INPP1, PFKL, PLA2G1B, S100B, SLC6A3, TCF4, BRD1, TPH2, DBH, DMD, GABRA5, GRM3, HTR1F, HTR2C,
HTR3A, KCNN3, MAFD1, MAFD2, TPH1, YWHAZ, HTR3B, CLOCK, SYNE1, DISC1, GPRC5C, DTNBP1, PLB1, DGKH, PGP, MAFD4, MAFD6, TSNAX-DISC1, ABO, ADARB1, ADORA1, ADRA2C, ADRB2, GRK3, AGT,
ANK3, APOE, BMAL1, ATP1A3, ATP1B3, BCL2, BPI, CACNA1C, CD36, CRH, DLX4, DRD5, EIF4EBP1, ERBB4, EVC, F2R, FAT1, GABRA3, GABRB3, GAD1, GNAZ, UTS2R, MCHR1, GRIA3, GSK3B,
NRG1, HTR6, HTR7, IGF1, IGFBP2, IL4, IL10, INSR, NCAM1, NOTCH4, P2RX7, SERPINE1, PIP4K2A, SSTR5, VAMP7, TACR1, TNF, TRPM2, WFS1, NR4A3, ADAM12, SLC14A2, PLA2G6, PLA2G10, NR1I2,
PER3, HIP1R, DCLK1, GPR50, CD163, ABCG1, NR1H4, UTS2, VWA8, LPAR3, PRPF6, HSPB7, DISC2, GPR78, SGSM3, BFAR, PBRM1, PACC1, SENP2, LGR6, SLC52A2, NPL, MCHR2, SHANK3, CHRFAM7A,
MRGPRX3, MRGPRX4, GPR151, PWAR1, OXER1, GPRC6A, MRGPRX1, DAOA, DAOA-AS1, MIR21, VN1R17P, GPR166P

Disease: MAJOR AFFECTIVE DISORDER 2
UMLS: C1839839
